ARHGAP6
Homo sapiens, Harmonizome dataset Pathway Commons Protein-Protein Interactions

Rho GTPase activating protein 6. This gene encodes a member of the rhoGAP family of proteins which play a role in the regulation of actin polymerization at the plasma membrane during several cellular processes. This protein is thought to have two independent functions, one as a GTPase-activating protein with specificity for RhoA, and another as a cytoskeletal protein that promotes actin remodeling. Multiple alternatively spliced transcript variants encoding different isoforms have been found for this gene. [provided by RefSeq, Jul 2008] (NCBI Entrez Gene Database, 395)

Link: http://www.ncbi.nlm.nih.gov/gene/395
Set type: interacting protein
Association: protein-protein associations from low-throughput or high-throughput protein-protein interaction data
Measurement: association by data aggregation

Genes (22):
RHOT2 RHOQ RHOD RHOBTB1 RHOT1 RHOC RHOV RHOG RHOF LNX1 RHOBTB2 VAV3 CDC42 RHOH RHOU VAV1 RHOB RHOA RAC2 RAC3 RHOJ VAV2
